negative regulation of cytoplasmic transport (GO:1903650)
Caenorhabditis elegans, WormEnrichr library GO Biological Process AutoRIF Predicted zscore

Set type: genes predicted for the term from their co-expression with genes already linked to it

Genes (200):
acy-2, aex-3, ags-3, amt-3, apa-2, B0198.3, bam-2, bug-1, C02B10.3, C03H5.6, C29H12.6, C35E7.6, cab-1, cah-6, cbp-1, ccb-1, cdka-1, ceh-17, ceh-24, cest-19, cfi-1, chd-7, cho-1, ckr-1, ckr-2,
clh-2, clip-1, cls-3, cpna-5, crf-1, daf-37, daf-5, ddr-1, ddr-2, dgk-1, dgk-3, dgk-5, DH11.5, dip-2, dmsr-8, dop-5, dpy-21, drn-1, dsh-1, dyn-1, eat-4, efn-4, egl-2, egl-21, egl-27,
egl-3, egl-30, egl-36, F10E7.9, F14B6.2, F19C6.3, F26F12.3, F28E10.1, F33G12.6, F53A2.1, F54C8.6, F54C9.7, F54E4.3, F54G2.1, fbxa-152, flp-1, fmil-1, frm-8, gar-1, gar-2, gbb-1, glb-25, glc-3, glr-3, glr-5,
gogo-1, gpa-7, gpb-1, gpcp-1, grk-1, H10E21.5, hmr-1, ida-1, ilcr-1, inx-1, jac-1, jip-1, jnk-1, K09F5.6, K10C3.4, kvs-2, kvs-3, ldb-1, let-526, lgc-46, lgc-56, lin-59, M02E1.1, M03C11.1, madd-2,
madd-4, magi-1, mapk-15, marc-5, max-1, mfsd-6, mgl-3, mig-10, mig-38, miz-1, mpz-1, nanp-1, nca-2, ncx-4, ndrr-2, nhr-1, nlr-1, nrsn-1, nrx-1, nsf-1, nsy-1, olrn-1, pac-1, pde-3, pghm-1,
pitp-1, pll-1, plx-2, prhg-1, ptl-1, ptp-3, qui-1, R04E5.8, R10F2.5, rbf-1, rga-6, rgs-1, rgs-6, rimb-1, sad-1, sax-3, sax-7, scd-1, seb-3, sipa-1, sma-9, snt-4, sol-1, spc-1, srsy-2,
sta-1, sul-2, sulp-1, syd-1, syd-2, syg-1, T04C9.1, T13A10.2, T28D6.5, tag-180, tbc-16, tbc-8, trk-1, trp-2, twk-2, tyra-3, ubc-17, ubc-21, unc-1, unc-10, unc-103, unc-16, unc-17, unc-18, unc-2,
unc-25, unc-26, unc-41, unc-44, unc-7, unc-70, unc-73, unc-79, unc-80, unc-9, vab-15, W03G11.4, W05H12.1, W06H8.6, wdfy-3, Y39G10AR.11, Y43F8C.3, Y54G2A.26, Y64G10A.7, Y97E10AR.1, zag-1, zfp-1, ZK265.7, ZK287.1, ZK721.3
